Organism: Homo sapiens
Source: miEAA, NPInter mature

microRNAs (31):
hsa-miR-26a-2-3p, hsa-miR-16-1-3p, hsa-miR-1825, hsa-miR-1185-5p, hsa-miR-1265, hsa-miR-103a-2-5p, hsa-miR-2276-3p, hsa-miR-508-3p, hsa-miR-148b-3p, hsa-miR-1226-3p, hsa-miR-3065-3p, hsa-miR-196a-3p, hsa-miR-214-3p, hsa-miR-1261, hsa-miR-5195-3p, hsa-miR-199a-3p, hsa-miR-195-3p, hsa-miR-145-3p, hsa-miR-1296-5p, hsa-miR-424-3p, hsa-miR-148a-3p, hsa-miR-1234-3p, hsa-miR-199b-3p, hsa-miR-26a-1-3p, hsa-miR-2861,
hsa-miR-152-3p, hsa-miR-2909, hsa-miR-545-3p, hsa-miR-2115-3p, hsa-miR-561-3p, hsa-miR-107

microRNA set: ZBTB8A
